# mmu-miR-7239-5p

Organism: Mus musculus
Source: DIANA-TarBase v9

Targets supported by HITS-CLIP (3):
Brk1, Eef1b2, Lyst
